Organism: Mus musculus
Source: miEAA, NPInter mature

microRNAs (23):
- mmu-miR-471-5p
- mmu-miR-362-3p
- mmu-miR-301a-3p
- mmu-miR-721
- mmu-miR-130c
- mmu-miR-106b-3p
- mmu-miR-758-3p
- mmu-miR-301b-3p
- mmu-miR-93-3p
- mmu-miR-20b-3p
- mmu-miR-153-3p
- mmu-miR-130b-3p
- mmu-miR-16-1-3p
- mmu-miR-20a-3p
- mmu-miR-17-3p
- mmu-miR-3472
- mmu-miR-291b-3p
- mmu-miR-106a-5p
- mmu-miR-503-3p
- mmu-miR-6341
- mmu-miR-6383
- mmu-miR-130a-3p
- mmu-miR-6389

microRNA set: Ndel1
